# Clumsiness - Motor Delay

Organism: Homo sapiens
Source: Harmonizome dataset DisGeNET Gene-Disease Associations
Set type: disease
Association: gene-disease associations curated from genetic association studies
Measurement: genetic association by data aggregation from genome-wide association and other genetic association studies

Genes (379):
MED25, SOX5, PCDH19, TUBA1A, ATP6AP2, TRPV6, SAMD9, LMAN2L, MYO7A, ABCC8, MED13, AGTPBP1, NDST1, COX20, PCDH15, ALG2, PHKA2, SLC25A1, LINGO1, FKBP14, ITPR1, GCH1, FKRP, CTNNB1, NIF3L1,
TLK2, CYP2U1, KLHL40, KLHL41, FBN1, TH, FKTN, SLC12A6, TBX1, POMK, WARS2, EXT2, MSTO1, KCNC3, CRBN, PNPLA2, LARGE1, TMCO1, BCAR1, GTF2E2, COQ7, PMP22, RSPRY1, SP7, FMN2,
DARS2, PTEN, UBE3B, ATP6V1A, CAT, IGF1R, DYNC1I2, PLP1, SLC18A3, KBTBD13, PREPL, PDX1, MMP13, PHKG2, SYT2, TNNT1, KIF7, NSUN2, MYO9A, SLC5A7, CANT1, ATP6V0A2, ALDH5A1, FGD4, NRAS,
ARHGEF2, SDHB, POMT1, GFM1, ACADSB, GJC2, CC2D1A, CYFIP1, CRAT, GLE1, CTDP1, HACD1, MAP3K20, MICU1, KCNA4, EZR, KLC2, DCPS, IGF2, TPM3, TSHR, GBA1, PIEZO2, GMNN, SCN11A,
COX6B1, MTMR2, SUFU, PAK1, RSRC1, DPAGT1, MLC1, BSND, STAC3, SCN9A, PLAGL1, BCOR, EXOSC2, AIMP1, COQ2, LAMA1, VPS13B, CYP2R1, NONO, POMGNT1, GCK, CIB2, SCYL1, COL2A1, PGAP1,
RAC1, DMD, COL13A1, GRIK2, DARS1, FOXG1, PSD, CRADD, AP3B1, NDN, RYR1, ADGRG1, NOTCH3, POGZ, LMNA, FGFR3, SH3TC2, BICD2, MAGEL2, LINS1, MAPRE2, MEF2C, FBN2, GRIA3, HIBCH,
RAI1, ASPM, LTBP4, ATP6V1E1, GJB1, MYL2, SCN1A, MAN1B1, CTBP1, IARS2, ZFP57, LIAS, SCN4A, EDC3, CHRNA1, TK2, PTPRQ, EPG5, SETBP1, TUBB, GMPPB, SPEG, ALDH18A1, ZNF592, ZBTB24,
REV3L, CLIP1, COA8, MYPN, NKX2-1, SRPX2, RPS23, ALS2, FDX2, MED12, CDC6, ZC3H14, COG5, POMT2, SHANK3, SARDH, KCNK4, CHST3, SLC6A8, PET100, PUM1, CHRNE, HNMT, TNFRSF11A, SDHD,
TRIO, TRIP4, TUBGCP5, PSMD12, FBXO31, PRKRA, RPS6KA3, NEB, SELENON, ST3GAL3, MTPAP, SNAP25, VDR, EGR2, DMXL2, TAFAZZIN, PRPS1, COL12A1, TUBB4A, AGK, PCBD1, IGF1, MBD5, ASXL3, MED13L,
AHCY, MYL1, CHAT, HGSNAT, MYMK, LMOD3, ATXN7, COG4, ACTA1, KDM1A, SARS1, HADHA, SDHA, SPARC, NAA15, BIN1, COL6A3, CHKB, PLOD1, WASHC4, CHST14, CYP27B1, CRPPA, NAA10, AUH,
DAG1, KCNA1, TRIP11, HERC2, NKX6-2, MTMR14, LONP1, COL6A1, OPA1, SLC7A5, NPAP1, CTNND1, BMPR1A, HYCC1, HELLS, ARID2, FRRS1L, ADAMTS2, HEPACAM, MCM3AP, PRSS12, SCO2, ACAT1, ALG14, GDAP1,
SMARCAL1, DPYD, DCX, CLCNKA, SCO1, TRPV4, DGKK, PIGC, SNRPN, DNM2, INPP5K, KAT6B, CSE1L, SDHAF1, SPART, KCNJ11, COX14, LETM1, TENT5A, SYNGAP1, KDM5B, MEGF10, PLXND1, NFIX, ASAH1,
STAT3, HADH, LAMA2, TACO1, FOXP1, ZNF711, SLC9A1, ATP1A3, MKRN3, TUBB2B, PDE10A, DYNC1H1, AGRN, USH1C, PBX1, ATP2B3, FASTKD2, PLEC, GFPT1, PRX, NEFL, MPZ, TUSC3, COX10, MBOAT7,
GHR, MED23, PNP, RORA, SLC45A1, GRM1, EIF2AK3, ATL1, MPDZ, NT5C2, ITGA7, PTS, TRMT10A, FERRY3, TTN, VAMP1, TECR, PDK3, CLCNKB, B3GALNT2, WDR73, SYNE1, FLNA, CUL4B, MED12L,
TRAPPC9, TCF4, SLC1A3, PTCH2, HADHB, CXCL8, PNKP, ADA2, MYH3, ZSWIM6, SPR, TPM2, IFT52, TNIK, WWOX, ZEB2, METTL23, EXTL3, RUBCN, HPRT1, INS, ARCN1, P4HB, SRD5A3, UBE3A,
RBM8A, COX8A, PTCH1, COL6A2

Link: https://www.disgenet.org/browser/0/1/0/C0520947
